Organism: Mus musculus
Source: RegNetwork

Targets (127):
2310057M21Rik, Abhd13, Adk, AI837181, App, Arf2, Arf6, Arhgap12, Arhgef10l, Arhgef40, Atad1, Atg2a, Atp2a2, Atp8a1, B3glct, Brdt, C2cd2l, Catsper4, Cdc25b, Cdc42bpa, Cep170, Cers4, Cntnap4, Col15a1, Col7a1,
Cplx2, Cul2, Cxcr4, Dbndd2, Dcaf6, Desi1, Dnaja2, Dnajc7, Dusp6, Ebag9, Eif1b, Eif4e2, En1, Ephb3, Ffar3, Fhl1, Flot1, Fosb, Foxo6, Fyttd1, Gapvd1, Garre1, Gli2, Gm5105, Got2,
Gpr88, Grn, Hkdc1, Hmgn3, Hmgxb4, Idh1, Jund, Kcnj14, Kctd1, Kif26a, Kif26b, Klhl13, Lrrc28, Lsm14b, Magi2, Map3k7, Mettl21e, Mff, Minar2, Mospd1, Mtfp1, Myh9, Nampt, Nfatc3, Nisch,
Nrp1, Ociad2, Pcnx1, Pdk1, Pgcka1, Phox2b, Pitpnb, Plekhm2, Plxnb1, Por, Ppp1r3f, Prkaa2, Psmd10, Ptf1a, R3hcc1l, Ramp3, Ranbp17, Rchy1, Retreg3, Rtn2, Rwdd4a, Rxra, Scart2, Sdf2, Sema6b,
Senp2, Sfpq, Sgk1, Six4, Slc16a10, Slc2a5, Slc9a5, Sncb, Spmap2l, Stmn4, Tlnrd1, Tnc, Trak1, Trim66, Tsn, Tsnax, Tspan3, Ttn, Vdac1, Wdr77, Wwp2, Yes1, Ywhaz, Zeb2os, Zfp248,
Zfp708, Zpld1

Regulator: mmu-miR-574-3p
